Organism: Homo sapiens
Source: Harmonizome dataset GeneRIF Biological Term Annotations
Set type: biological term
Association: gene-biological term associations from literature-supported statements describing functions of genes
Measurement: association by literature curation

Genes (7):
- DDX17 (DEAD-box helicase 17)
- FBXO3 (F-box protein 3)
- GTF2H1 (general transcription factor IIH subunit 1)
- GTF2H2 (general transcription factor IIH subunit 2)
- PABPC1 (poly(A) binding protein cytoplasmic 1)
- RELA (RELA proto-oncogene, NF-kB subunit)
- TP53 (tumor protein p53)

Set: rift
